TMEM106C
Homo sapiens, miEAA, NPInter mature

microRNAs (19):
hsa-miR-4263, hsa-miR-7-1-3p, hsa-miR-603, hsa-miR-548x-3p, hsa-miR-3153, hsa-miR-3142, hsa-miR-876-5p, hsa-miR-3139, hsa-miR-548d-3p, hsa-miR-7-2-3p, hsa-miR-708-3p, hsa-miR-378a-3p, hsa-miR-151b, hsa-miR-130b-3p, hsa-miR-576-3p, hsa-miR-28-3p, hsa-miR-151a-3p, hsa-miR-376c-3p, hsa-miR-570-3p
